# positive regulation of small GTPase mediated signal transduction

Organism: Mus musculus
Source: miEAA, miRPathDB GO Biological process mature

microRNAs (5):
- mmu-miR-466c-5p
- mmu-miR-466b-5p
- mmu-miR-466o-5p
- mmu-miR-3073a-3p
- mmu-miR-186-5p
